axitinib
Homo sapiens, DrugCentral

Targets (99):
- AAK1 (AP2 associated kinase 1): pKd 5.92; kinase
- ABL1 (ABL proto-oncogene 1, non-receptor tyrosine kinase): pKd 8.82; kinase
- ABL2 (ABL proto-oncogene 2, non-receptor tyrosine kinase): pKd 7.15; kinase
- ACVR2B (activin A receptor type 2B): pKd 5.28; kinase
- ANKK1 (ankyrin repeat and kinase domain containing 1): pKd 5.44; kinase
- AURKA (aurora kinase A): pKd 7.14; kinase
- AURKB (aurora kinase B): pKd 7.96; kinase
- AURKC (aurora kinase C): pKd 8.89; kinase
- AXL (AXL receptor tyrosine kinase): pKd 6.38; kinase
- BLK (BLK proto-oncogene, Src family tyrosine kinase): pKd 5.51; kinase
- BMP2K (BMP2 inducible kinase): pKd 6; kinase
- BMPR1B (bone morphogenetic protein receptor type 1B): pKd 5.54; kinase
- CAMKK1 (calcium/calmodulin dependent protein kinase kinase 1): pKd 5.85; kinase
- CAMKK2 (calcium/calmodulin dependent protein kinase kinase 2): pKd 5.82; kinase
- CDC42BPB (CDC42 binding protein kinase beta): pKd 5.32; kinase
- CDK16 (cyclin dependent kinase 16): pKd 5.28; kinase
- CDKL2 (cyclin dependent kinase like 2): pKd 6.28; kinase
- CSF1R (colony stimulating factor 1 receptor): pKd 7.68; kinase
- CSK (C-terminal Src kinase): pKd 5.96; kinase
- CSNK2A2 (casein kinase 2 alpha 2): pKd 5.55; kinase
- DDR1 (discoidin domain receptor tyrosine kinase 1): pKd 6.47; kinase
- DDR2 (discoidin domain receptor tyrosine kinase 2): pKd 5.28; kinase
- EGFR (epidermal growth factor receptor): pKd 5.64; kinase
- EIF2AK2 (eukaryotic translation initiation factor 2 alpha kinase 2): pKd 5.13; kinase
- EPHB6 (EPH receptor B6): pKd 6.44; kinase
- FGFR1 (fibroblast growth factor receptor 1): pKd 6.42; kinase
- FGFR2 (fibroblast growth factor receptor 2): pKd 6.96; kinase
- FGFR3 (fibroblast growth factor receptor 3): pKd 6.68; kinase
- FGR (FGR proto-oncogene, Src family tyrosine kinase): pKd 5.74; kinase
- FLT1 (fms related receptor tyrosine kinase 1): inhibitor; mechanism of action; pKd 8.24; kinase
- FLT3 (fms related receptor tyrosine kinase 3): pKd 7.51; kinase
- FLT4 (fms related receptor tyrosine kinase 4): inhibitor; mechanism of action; pKd 6.77; kinase
- GAK (cyclin G associated kinase): pKd 5.57; kinase
- GRK4 (G protein-coupled receptor kinase 4): pKd 5.64; kinase
- HUNK (hormonally up-regulated Neu-associated kinase): pKd 5.82; kinase
- IRAK1 (interleukin 1 receptor associated kinase 1): pKd 5.51; kinase
- ITK (IL2 inducible T cell kinase): pKd 5.92; kinase
- JAK2 (Janus kinase 2): pKd 5.48; kinase
- JAK3 (Janus kinase 3): pKd 5.51; kinase
- KDR (kinase insert domain receptor): inhibitor; mechanism of action; pKd 8.23; kinase
- KIT (KIT proto-oncogene, receptor tyrosine kinase): pKd 9.31; kinase
- LCK (LCK proto-oncogene, Src family tyrosine kinase): pKd 5.57; kinase
- LRRK2 (leucine rich repeat kinase 2): pKd 6.04; kinase
- MAP2K1 (mitogen-activated protein kinase kinase 1): pKd 5.57; kinase
- MAP2K2 (mitogen-activated protein kinase kinase 2): pKd 5.59; kinase
- MAP2K5 (mitogen-activated protein kinase kinase 5): pKd 6.85; kinase
- MAP3K12 (mitogen-activated protein kinase kinase kinase 12): pKd 5.77; kinase
- MAP3K19 (mitogen-activated protein kinase kinase kinase 19): pKd 6.57; kinase
- MAP3K20 (mitogen-activated protein kinase kinase kinase 20): pKd 5.59; kinase
- MAP3K3 (mitogen-activated protein kinase kinase kinase 3): pKd 5.55; kinase
- MAP3K4 (mitogen-activated protein kinase kinase kinase 4): pKd 5.25; kinase
- MAP3K9 (mitogen-activated protein kinase kinase kinase 9): pKd 5.52; kinase
- MAP4K1 (mitogen-activated protein kinase kinase kinase kinase 1): pKd 6.48; kinase
- MAP4K2 (mitogen-activated protein kinase kinase kinase kinase 2): pKd 5.89; kinase
- MAP4K3 (mitogen-activated protein kinase kinase kinase kinase 3): pKd 5.92; kinase
- MAP4K4 (mitogen-activated protein kinase kinase kinase kinase 4): pKd 6.46; kinase
- MAP4K5 (mitogen-activated protein kinase kinase kinase kinase 5): pKd 6.26; kinase
- MAPK10 (mitogen-activated protein kinase 10): pKd 5.96; kinase
- MAPK8 (mitogen-activated protein kinase 8): pKd 5.41; kinase
- MERTK (MER proto-oncogene, tyrosine kinase): pKd 5.49; kinase
- MET (MET proto-oncogene, receptor tyrosine kinase): pKd 6.09; kinase
- MINK1 (misshapen like kinase 1): pKd 6.25; kinase
- MYLK2 (myosin light chain kinase 2): pKd 5.89; kinase
- MYLK3 (myosin light chain kinase 3): pKd 5.77; kinase
- MYO3A (myosin IIIA): pKd 5.72; kinase
- NTRK1 (neurotrophic receptor tyrosine kinase 1): pKd 5.74; kinase
- NUAK2 (NUAK family kinase 2): pKd 5.89; kinase
- PAK4 (p21 (RAC1) activated kinase 4): pKd 5.35; kinase
- PDGFRA (platelet derived growth factor receptor alpha): pKd 9.29; kinase
- PDGFRB (platelet derived growth factor receptor beta): pKd 9.24; kinase
- PKN2 (protein kinase N2): pKd 5.57; kinase
- PLK4 (polo like kinase 4): pKi 8.38; kinase
- RET (ret proto-oncogene): pKd 7; kinase
- RIOK1 (RIO kinase 1): pKd 5.92; kinase
- RIOK3 (RIO kinase 3): pKd 6; kinase
- RIPK1 (receptor interacting serine/threonine kinase 1): pKd 5.6; kinase
- RIPK2 (receptor interacting serine/threonine kinase 2): pKd 5; kinase
- RIPK4 (receptor interacting serine/threonine kinase 4): pKd 5.85; kinase
- ROS1 (ROS proto-oncogene 1, receptor tyrosine kinase): pKd 5.49; kinase
- SIK1 (salt inducible kinase 1): pKd 5.68; kinase
- SLK (STE20 like kinase): pKd 6; kinase
- SRPK1 (SRSF protein kinase 1): pKd 5.74; kinase
- SRPK3 (SRSF protein kinase 3): pKd 5.64; kinase
- STK10 (serine/threonine kinase 10): pKd 5.92; kinase
- STK16 (serine/threonine kinase 16): pKd 6.43; kinase
- STK3 (serine/threonine kinase 3): pKd 5.66; kinase
- STK4 (serine/threonine kinase 4): pKd 5.85; kinase
- TEK (TEK receptor tyrosine kinase): pKd 6.51; kinase
- TESK1 (testis associated actin remodelling kinase 1): pKd 5.37; kinase
- TIE1 (tyrosine kinase with immunoglobulin like and EGF like domains 1): pKd 7.01; kinase
- TNIK (TRAF2 and NCK interacting kinase): pKd 6.74; kinase
- TNK1 (tyrosine kinase non receptor 1): pKd 6.8; kinase
- TNK2 (tyrosine kinase non receptor 2): pKd 5.22; kinase
- TTK (TTK protein kinase): pKd 5.41; kinase
- TXK (TXK tyrosine kinase): pKd 5.62; kinase
- TYK2 (tyrosine kinase 2): pKd 5.44; kinase
- ULK2 (unc-51 like autophagy activating kinase 2): pKd 5; kinase
- ULK3 (unc-51 like kinase 3): pKd 6.17; kinase
- YES1 (YES proto-oncogene 1, Src family tyrosine kinase): pKd 5.57; kinase
